Transcription factor: ZNF816 (zinc finger protein 816)
Species: Homo sapiens
Database: ChEA3 tissue library, hematopoietic
Content: genes co-expressed with the factor in samples of this tissue

Co-expressed genes (300):
RP3-435K13.1, RP11-812I20.2, RP11-526K21.2, CTD-2555K7.1, PNRC2, AC017035.2, HMGB1P21, ACVR1, RP11-330C7.3, AC133551.1, TP53TG3F, BCL11A, CELA2B, ZNF136, FAM219B, FTH1P4, ZNF734P, RBM34, OPN1SW, CH17-472G23.4, MYLK, PI4KB, PHKG2, RP11-712L6.8, RP11-203M5.6,
ERVW-1, CCDC86, THAP5, LENG1, TAB2, PARP9, SPAG11B, RP11-537E18.1, SPAG11A, ZNF195, WARS1P1, SERINC1, BP-21201H5.1, C8orf48, HSP90AB4P, PGM2, TXNP3, EIF4EP3, TDG, H4C8, PRAMEF15, RP11-216N21.2, MKI67P1, DGKE, GLRX3,
PSMC3IP, TMEM245, EPHB1, DPY19L2P4, PSMD5, FBXL22, CERS5, BCL2, RGPD2, TMEM41B, ZNF736P1Y, AC006978.6, CMTM3, MMACHC, MAP3K9, CTD-2514C3.1, ZNF28, UTY, PHF12, RNF7, ARMCX7P, CSNK1A1, ZNF420, CCDC28A, FBXO21,
LYARP1, KAT6A, RAP2C, CFAP20, RP11-15H20.8, RPS3AP40, FBXO5, CAV1, WRAP73, RP11-680E19.2, ZNF773, MTO1, RPSAP43, SMN2, RP11-84H6.1, ZUP1, PSTK, RP11-950K24.2, BRPF1, PIK3C2A, GTF2IRD2, DYNC2I2, ZFC3H1, SYNE4, PSME4,
NAA20, SDCCAG8, RP11-409K15.1, ZBTB33, RP11-329N22.2, UGT3A2, CBX3P9, DHRS9, POLK, TSC22D2, MAPK10, RP11-483G21.3, RP11-631M6.2, AC074141.3, ACD, CHEK1, CASP6, AC068657.2, STEEP1, RAD52, FBXO17, IL3RA, PPTC7, AC093642.5, MAPRE2,
NUDT17, ARF6, CPNE8, HSPD1P18, SLC25A44, PLGLB2, MAK, CLDN19, DPY19L2P3, TPM4P1, ENTPD5, RPS6KB1, MRTFB, TRIM44, ZNF395, CNGA1, TPH1, APOBEC3H, ECD, NEK1, ZMYND11, JKAMP, UGT2B4, C6orf62, NREP,
SKP1P1, IQCE, SPIB, RP11-383G6.4, GINS2, CTD-2651B20.4, NEDD1, CAPN7, MDH1B, GAPDHP21, ACSL4, TMLHE, KIF3A, PTER, MAP4K4, EIF4E2, C1orf141, DYNC2LI1, RP11-574M7.2, TAF1, RP11-496H15.2, GTF2A1, SLC35F2, THAP7, CDC26,
VENTX, EHD4, CELP, INSL6, FGF9, MGAT4A, LACC1, ACRV1, DMRT1, DCANP1, MEF2A, CMKLR2, EIF4BP3, PIN4P1, RAPSN, AGO3, CIB2, ADAM3A, NECTIN4, MOBP, FBXL8, RP11-1035H13.3, AC105052.1, RIOK2, KCNK2,
TMEM52B, IRAK4, SKA2, XPR1, FAM197Y9, SNX17, RP11-503N18.5, DSC3, CGAS, CATSPERB, CTSV, BCLAF1, NDUFB4, KCTD18, AGO2, PIH1D1, TTF1, FCHO2, PRKN, ZNF266, ST8SIA3, EPS15L1, S100A7A, RBM28, RIMS2,
SHE, AC024560.3, NBPF2P, TNR, FRG1KP, NVL, BLNK, ANKHD1-EIF4EBP3, C20orf144, MRPL39, LPAR3, OR4F13P, CYYR1, CARD11, SLC28A2, COLGALT1, IRF2BP2, HAUS5, HDAC2, KCTD19, TAS2R50, RP11-305M3.2, DCUN1D1, ZDHHC14, NANOS3,
ACER1, SINHCAFP2, GABRG2, RPSAP67, ZNF365, FABP5P1, RP11-569A2.2, SHISAL2B, TMEM126A, RPP38, RP11-424E7.3, ZSCAN25, GCSHP5, AMD1P4, SPATA31A7, SYCE2, RP13-580B18.1, COX18, RP11-157E21.3, RP4-551E13.2, OR2BH1P, POMK, RP11-441A11.1, RP11-776A13.4, OR11N1P,
PTCD2P2, GALNT16, KCTD9P6, TEDDM1, RPL32P35, GLYATL3, GTF2IRD2P1, AC012497.2, RP11-10A2.1, FRMD1, RP11-2I17.1, UBOX5, HACD4, TRBV7-4, LRRC74BNL, AC005033.6, ASTN1, GRIN2B, SLC25A4, EMBP1, SUPT20H, PLAC8, AC063976.7, MTND6P13, GOLT1B
